Accessory olfactory bulb, glomerular layer
Mus musculus, Enrichr library Allen Brain Atlas

Set type: genes expressed above or below the brain average in a brain structure
Resource: http://www.brain-map.org/

Up-regulated or higher (301):
Csdc2, Fcrla, Il1rn, C11ORF84, Phc2, Eapp, Ccr4, Dock5, Ubd, Sertad4, C11ORF96, Piwil2, Lcor, Crx, Etv4, Ccdc90b, Pirt, Tgm6, Zfp287, Msl3, Trpm5, Aldh1a3, Cimap1c, Acvr2b, Bmp10,
Med11, Zfp516, Ccnc, Plcb2, Pcbp3, Clcn7, Prss27, Rassf8, Pcdha6, Lats1, Ahrr, Adamts19, Rfx1, Gng4, C2ORF57, Lrfn3, ZNF267, Npas4, Kdm6a, Wdfy1, Eml5, Eomes, C11ORF85, Ankrd23, Lrch2,
Hnf1a, Nfatc3, Sox4, Tfcp2l1, Tshz1, Nup107, Zdhhc21, Nanog, Dact1, Sirt6, Nsd2, Agbl2, Znrf1, Nmb, Rbm44, Batf2, Cask, Tmem39b, Hoxc8, Sarnp, Adra1a, Pcdha10, Gngt1, Zbtb7c, Mis18bp1,
MAGEA11, CXORF23, Kcnk5, Dll1, Senp7, Rasa1, Inhba, Tbc1d21, Rinl, Slpi, Dennd5b, Zfat, Hus1, Ms4a13, Sh3bp4, C1d, Rab8a, Zbtb5, Tnfrsf19, Kcnb2, Alx4, Gabrr2, Hbp1, Pdcd5, Gngt2,
Pcdhgb4, Tent4b, Mcub, Npffr2, Gigyf2, H1f3, Ptbp1, Prdm1, Trim24, Tmem179b, Fam20c, Chsy1, Rusc1, Cherp, Sp8, ZNF274, Pcdhb5, Smarcad1, Gprc5b, Aste1, Prim1, Syt10, Cemip2, Lgr5, Cic,
Nup214, Nat10, Zc3h12d, Lrp2, Kank3, Pigl, Sema3c, Slc37a1, Insyn2a, Bdkrb1, Ccar1, Pelp1, Catsper1, Pcdh18, Shkbp1, VN1R4, Filip1l, Col24a1, Ipo13, Ift27, Clcn1, Derl3, Grip2, Serinc5, Kcnh5,
Stk38l, S1pr3, Or10v1, Map3k1, Tmem91, Gcnt1, Rasa2, Brca1, Heyl, Nav1, C4ORF17, Mrgprg, Trex2, Ccdc88a, Faf2, Pygl, Lama3, C6ORF118, C3ORF18, Klk9, Plin1, Art1, Pcdhga9, Arid1a, Ccnl1,
Dnmt1, Gpr153, Rgr, Ift140, C15ORF40, CALML5, Mxd3, Ciao2a, Ankrd42, Stox2, Trdn, Epha3, Rad17, Tab1, Kif2a, Igsf3, Gpr61, Ppm1j, Gpr139, Rac2, Slfn5, Myo1g, Bpifb6, Ppfibp1, Lrrc55,
Ube2e3, C15ORF41, Pcdhga10, Il20rb, Abcd3, Vipr2, Slc9a5, Rad1, Selp, Qrfp, Tceal7, Sack1b, Sntg2, Neil1, Slc9a9, Ncapg2, Runx1t1, Fam184a, Hat1, Xrcc3, Il1b, ZNF799, Gpsm1, Syk, Cpa6,
Slc22a3, Foxn4, Hspa12b, C16ORF95, Pkhd1l1, Zbtb12, Zfp583, Phex, Eya3, Gnai3, Mto1, Lgr6, Gpr149, Abt1, Ctdsp1, Bub1b, Ano6, Snx24, Capn6, Pkn2, Pcdha4, Trarg1, Slc12a6, Slc16a9, Tbpl2,
Dclk2, Naa25, Csn3, Adhfe1, Phf2, Pds5b, Gata5, C3ORF17, Hoxa3, Ablim3, Bend7, Scgn, Sestd1, Metap1d, Apc, Plekha2, Cep170, Bard1, Incenp, Wiz, Tlr2, Cd79b, Mapkbp1, Pitpnm3, Adamts5,
Ctnna3, Ctbp2, Sos2, Kdm6b, Arhgap31, Amigo1, Pacsin2, C10ORF2, Gli3, Pelo, Hdac5, Zfp202, Cdhr1, Lmnb2, Vsig2, Lonrf3, C15ORF39, Cpsf4, Slc12a9, Cacna1c, Trpm1, Pou3f4, Nphp1, Syvn1, Pcdhb8,
Cdhr5

Down-regulated or lower (300):
Abhd12, Abhd14b, Abhd15, Abi1, Acot13, Acsl1, Adam11, Adam23, Adamts2, Adgrl2, Adss1, Agrp, Akr7a5, Alas1, Aldh1l1, Alppl2, Anapc4, Ankmy2, Ankrd24, Ankrd28, Ankrd33, App, Armc9, Arr3, Arrdc3,
Atg4b, Atl3, Atp4a, Atp5if1, Atp5po, Avpi1, Bcl2l2, Bcs1l, Brd8, Btd, C11ORF74, C21ORF59, Cabp7, Hpca, Camk2d, Ccdc136, Ccdc137, Ccdc154, Ccdc28a, CCT8L2, Cd1d1, Cdkal1, Cgrrf1, Chchd4, Chga,
Chlsn, Chrna4, Ciao1, Cldn11, Clic6, Clpp, Clrn3, Cmtm4, Cnr1, Commd5, Cox7a2l, Cpeb2, Crat, Creb3l3, Crlf2, Ctps1, Cttnbp2nl, Cyp26b1, Dapk2, Dctd, Ddit4l, Ddx19b, Ddx52, Des, Dgkq,
Dip2a, Donson, Ecel1, Eef2, Eif4a3, Elmod1, Emcn, Eml6, Endod1, Enpp5, Entpd1, Entpd6, Entrep1, Ephb2, F3, Fam149a, Fam162a, Fam199x, Fam98c, Fbln1, Fgf13, fh, Frmd5, Frmd8, Fstl1,
Fzr1, Gak, Gas1, Gas6, Gast, Gfra1, Glo1, Glra2, Gltp, Gmfb, Gnas, Gnpat, Gpr108, Gpr137, Gpr37, Gramd1a, Grin3a, Gtf3c2, Hapln4, Hdac2, Hdac8, Heatr1, Herc2, Hgsnat, Hmox2,
Hmx3, Hoxd9, Hspb7, Hspd1, Htr2c, Ifit1bl2, Il33, Ina, Kazn, Kcnab1, Kcnj16, Kctd10, Kdm4d, KIAA0020, KIAA0391, Kif5b, Kifap3, Kifc2, Kiss1r, Klc2, Klf7, Klhl24, Lat, Lmna, Lrrc52,
Magel2, Manba, Map4k2, Mapk9, Mark4, Mcam, Mcrip2, Med31, Megf11, Meig1, Mfsd6, Mgarp, Mid1, Mif, Mmaa, Morc1, Mpnd, Mrfap1, Mrpl20, Mrpl35, Mrps31, Mrps35, Msto1, Mag, Mus81,
Mycbpap, Myo1c, Nap1l2, Ndn, Ndufs8, Ndufv2, Nfkbie, Nme2, Nmnat2, Nmrk2, Npdc1, Nr2e3, Ntan1, Ntrk1, Nudt2, Omg, Or4m1, Or6s1, Paf1, Pafah1b1, Pak3, Pcyox1, Pdcl3, Pgam1, Pgm2l1,
Phospho2, Picalm, Pink1, Plin5, Pllp, Pnoc, Pnpo, Polg2, Polr2m, Pou2af1, Ppm1a, Prepl, Psmc1, Pstpip2, Pvalb, R3hdm2, Rab27b, Ran, Rec8, Reep5, Rela, Resp18, Rhod, Ripply3, Rnh1,
Rpl26, Rpp40, Rps15, Rps21, Rps24, Rrp12, Scn1a, Sdha, Sectm1b, Sema5b, Sema7a, Sez6l2, Sft2d2, Sgce, Shisa2, Shmt1, Six1, Slc19a1, Slc25a11, Slc35b2, Slc39a14, Slc45a3, Slc9a7, Slit2, Smarca2,
Sox10, Specc1, Spint1, Ssr1, Sst, Stam, Stk32a, Stmn3, Stmn4, Sucla2, Syngr3, Syt13, Syt2, Syt3, Taf13, Tapt1, Tbc1d15, Tbc1d5, Tfcp2, Tm2d3, Tmeff1, Tmem219, Tmem50b, Tmprss11d, Tnfrsf12a,
Tppp3, Trib2, Trim3, Ttll3, Ube2a, Ube3a, Unkl, Ush1c, Utp6, Vdac3, Vps28, Vti1b, Vwa1, Washc1, Ywhab, Ywhah, Ywhaq, Ywhaz, Zdhhc20, Zfp263, Zfp341, Zfp423, Zfyve19, ZNF358, Zscan22
